GO term: carbon dioxide transport
Species: Sus scrofa
Database: Gene Ontology annotations
Description: The directed movement of carbon dioxide (CO2) into, out of or within a cell, or between cells, by means of some agent such as a transporter or pore.
Identifier: GO:0015670
Parent terms: is a gas transport; is a one-carbon compound transport
Child terms with annotated genes: carbon dioxide transmembrane transport (4)
Aspect: biological process
Evidence codes: IBA biological aspect of ancestor; IEA electronic annotation; ISS sequence or structural similarity

Genes annotated directly (3):
- AQP1 (aquaporin 1): involved in, IEA; ISS
- AQP5 (aquaporin 5): involved in, IBA; IEA
- RHAG (Rh associated glycoprotein): involved in, IEA

Further genes annotated to more specific terms (2):
RHBG, RHCG
